Organism: Homo sapiens
Source: Harmonizome dataset Rummagene Transcription Factor Associations 2026
Set type: transcription factor
Association: gene-transcription factor associations from automated text-mining of biomedical literature
Measurement: association by text-mining

Genes (46):
ASCL5, ATF4, BMAL2, CBX2, CDX2, CPEB1, ELF2, ESRRG, FOXD4, FOXD4L5, GATA2, GPBP1, HES5, HIF1A, IRF6, IRX2, KLF9, LHX1, LHX9, LIN28B, MAFF, NANOG, PAX1, PAX9, POU2F3,
PREB, SPDEF, TBX2, TBX22, TFCP2L1, THAP10, TIGD2, UBP1, ZHX1, ZMAT1, ZNF114, ZNF385D, ZNF417, ZNF461, ZNF470, ZNF48, ZNF528, ZNF566, ZNF704, ZNF75A, ZSCAN1

Set: PMC12464728-HSR2-8-e71283-s008.pdf-361-DDIT3_DDIT3
Study: PMC12464728
